Organism: Mus musculus
Source: CellMarker 2.0
Tissue: Brain
Condition: normal

Marker genes (29):
- Snap25 (synaptosomal-associated protein 25): experiment (PMID 32749220)
- Gja1 (gap junction protein, alpha 1): experiment (PMID 30886411)
- Ctss (cathepsin S): experiment (PMID 30886411)
- Slc6a1 (solute carrier family 6 (neurotransmitter transporter, GABA), member 1): experiment (PMID 31411560)
- Nsf (N-ethylmaleimide sensitive fusion protein): experiment (PMID 32749220)
- Tal1 (T cell acute lymphocytic leukemia 1): experiment (PMID 33053343)
- Atp1b1 (ATPase, Na+/K+ transporting, beta 1 polypeptide): experiment (PMID 32749220)
- Kcnc1 (potassium voltage gated channel, Shaw-related subfamily, member 1): experiment (PMID 32749220)
- Syn2 (synapsin II): experiment (PMID 32749220)
- Nrxn3 (neurexin III): experiment (PMID 32749220)
- Gata3 (GATA binding protein 3): experiment (PMID 32749220)
- Zfpm2 (zinc finger protein, multitype 2): experiment (PMID 33053343)
- Olig1 (oligodendrocyte transcription factor 1): experiment (PMID 30886411)
- Sncb (synuclein, beta): experiment (PMID 32749220)
- Pvalb (parvalbumin): experiment (PMID 34719691)
- Vip (vasoactive intestinal polypeptide): experiment (PMID 34719691)
- Xdh (xanthine dehydrogenase): experiment (PMID 30886411)
- Slc17a7 (solute carrier family 17 (sodium-dependent inorganic phosphate cotransporter), member 7): experiment (PMID 30886411)
- Gad2 (glutamic acid decarboxylase 2): experiment (PMID 34719691)
- Atp1a3 (ATPase, Na+/K+ transporting, alpha 3 polypeptide): experiment (PMID 32749220)
- Sst (somatostatin): experiment (PMID 34719691)
- Slc32a1 (solute carrier family 32 (GABA vesicular transporter), member 1): experiment (PMID 34719691)
- GAD67: experiment (PMID 30998185)
- Gad1 (glutamate decarboxylase 1): experiment (PMID 34719691)
- Slc17a6 (solute carrier family 17 (sodium-dependent inorganic phosphate cotransporter), member 6): experiment (PMID 30886411)
- Ttc3 (tetratricopeptide repeat domain 3): experiment (PMID 32749220)
- Camta1 (calmodulin binding transcription activator 1): experiment (PMID 32749220)
- Myl9 (myosin, light polypeptide 9, regulatory): experiment (PMID 30886411)
- Lhx6 (LIM homeobox protein 6): experiment (PMID 34459315)

Cell type: GABAergic neuron, Brain
Cell Ontology: CL:0000617
Papers: Scalable analysis of cell-type composition from single-cell transcriptomics using deep recurrent learning. Nature methods 2019 (PMID 30886411) | A novel class of inferior colliculus principal neurons labeled in vasoactive intestinal peptide-Cre mice. eLife 2019 (PMID 30998185) | Molecular and anatomical organization of the dorsal raphe nucleus. eLife 2019 (PMID 31411560) | Distinct subnetworks of the thalamic reticular nucleus. Nature 2020 (PMID 32699411) | Heterogeneous somatostatin-expressing neuron population in mouse ventral tegmental area. eLife 2020 (PMID 32749220) | Molecular Fingerprint and Developmental Regulation of the Tegmental GABAergic and Glutamatergic Neurons Derived from the Anterior Hindbrain. Cell reports 2020 (PMID 33053343) | Cell Type-Specific Nuclei Markers: The Need for Human Brain Research to Go Nuclear. The Neuroscientist : a review journal bringing neurobiology, neurology and 2021 (PMID 34459315) | Comprehensive analyses of RNA-seq and genome-wide data point to enrichment of neuronal cell type subsets in neuropsychiatric disorders. Molecular psychiatry 2021 (PMID 34719691)
